# positive regulation of pro-B cell differentiation (GO:2000975)

Organism: Homo sapiens
Source: miEAA, GO Annotations indirect mature

microRNAs (49):
- hsa-let-7c-5p
- hsa-miR-1-3p
- hsa-miR-1252-3p
- hsa-miR-1296-5p
- hsa-miR-1299
- hsa-miR-1322
- hsa-miR-140-3p
- hsa-miR-205-5p
- hsa-miR-206
- hsa-miR-20a-5p
- hsa-miR-2681-5p
- hsa-miR-27a-3p
- hsa-miR-27b-3p
- hsa-miR-3161
- hsa-miR-320a-3p
- hsa-miR-3613-3p
- hsa-miR-3646
- hsa-miR-3662
- hsa-miR-3668
- hsa-miR-375-3p
- hsa-miR-376a-2-5p
- hsa-miR-3935
- hsa-miR-454-5p
- hsa-miR-4698
- hsa-miR-4729
- hsa-miR-5003-3p
- hsa-miR-513a-5p
- hsa-miR-548ae-3p
- hsa-miR-548ah-3p
- hsa-miR-548aj-3p
- hsa-miR-548am-3p
- hsa-miR-548aq-3p
- hsa-miR-548as-3p
- hsa-miR-548j-3p
- hsa-miR-548x-3p
- hsa-miR-5582-3p
- hsa-miR-5585-3p
- hsa-miR-577
- hsa-miR-607
- hsa-miR-6128
- hsa-miR-613
- hsa-miR-627-3p
- hsa-miR-6868-3p
- hsa-miR-6883-3p
- hsa-miR-7161-3p
- hsa-miR-7852-3p
- hsa-miR-8063
- hsa-miR-8084
- hsa-miR-875-3p
